Diatrizoic acid
Homo sapiens, DSigDB

Evidence: text mining of abstracts

Genes named with it (4):
- ALB (albumin): PMID 21716260, 20030480, 22344503, 20659949, 20888104
- CST3 (cystatin C): PMID 23901055, 20874037, 22962219, 22173699, 23744636, 23176438
- LCN2 (lipocalin 2): PMID 20659949, 23899868, 21384492, 21384492, 22864374, 22864374
- RAPGEF5 (Rap guanine nucleotide exchange factor 5): PMID 21737852, 20651157, 20652327, 23411426, 24713190, 22173699
